Organism: Homo sapiens
Source: Harmonizome dataset Pathway Commons Protein-Protein Interactions
Set type: interacting protein
Association: protein-protein associations from low-throughput or high-throughput protein-protein interaction data
Measurement: association by data aggregation

Genes (201):
AGER AMMECR1L ANAPC15 APP ARAP1 ARHGAP12 ARHGAP20 ASAP1 ASAP2 ASXL1 AURKA BCR C1orf35 C8orf33 CALU CARMIL1 CBL CBLB CCDC28A CCNB3 CCNG1 CD2AP CDK2 CKAP5 CLIP4
CNOT8 COPS2 CSK CSNK2A2 CSRP1 CTTN CYREN DDX55 DENND6B DEXI DIAPH1 DNAJC8 DNM1 DNM2 DNM3 DOCK4 DOCK5 DRAP1 DUX3 DYNC1I1 EBAG9 EGFR EHHADH EIF1AY ELMO2
ELOF1 EPB41L4A EPS15L1 ERRFI1 FAU FGD6 FGF12 FOS FRS2 GAB1 GAB2 GAREM1 GAREM2 GARIN6 GCC1 GIT1 GLIPR2 GRB2 HACD3 HGS HMGB2 HMGN3 HRAS HUNK HYCC2
IFRD2 IGF2BP1 INPPL1 INTS3 IPPK IRS1 IRS2 IRS4 KANSL2 KDM4D KHDRBS1 KIRREL1 KLC2 KLF3 MAP2 MAP4K3 MAP4K5 MAPKAPK3 MAPKAPK5 MSL3 MYCBP NCBP3 NCKAP1 NISCH NOC2L
NOL7 NOP16 NOPCHAP1 NPM1 NR4A1 ODR4 OTUD6B PCLO PDAP1 PIK3AP1 PIK3C2B PIK3CA PIK3CB PIK3R1 PIK3R2 PIK3R3 PIN4 PLCG1 POLB PPARG PPM1B PPP1CA PPP1CC PPP2R3B PPP5C
PRR15 PSMD4 PSTPIP2 PTPN11 PTPN12 PTPN18 PTPRJ RABEPK RAD51AP1 RADIL RBBP6 RPL22 RPL23A RPL29 RPL30 RPL39L RPS28 SART3 SERTAD1 SH2D5 SH3KBP1 SH3PXD2A SH3PXD2B SHC1 SIRPA
SLC25A13 SLC25A5 SLC25A6 SNX18 SOS1 SOS2 SPACA9 SPANXN4 SPC24 SPINDOC SPRR4 SRP19 SRPK1 SRPK2 SRSF5 SRSF9 STAMBP SUPT16H SYNJ1 TAB1 TBC1D22B TEC TERF1 TMA7 TMEM252
TRIM44 TSG101 TTLL7 TTYH2 TULP3 UBC UBD UBE2S VAV3 VCY VRK1 WASL WDR44 WDR5 WDR6 WDR77 WIPF1 WIPF2 WIPF3 YWHAB YWHAE YWHAG YWHAH YWHAQ YWHAZ
ZNF239

Set: SLAIN2
SLAIN motif family, member 2.  (NCBI Entrez Gene Database, 57606)
Link: http://www.ncbi.nlm.nih.gov/gene/57606
